microRNA set: mmu05223 Non small cell lung cancer
Species: Mus musculus
Database: miEAA, miRWalk Pathways mature

microRNAs (36):
- mmu-let-7b-5p
- mmu-miR-101a-3p
- mmu-miR-122-5p
- mmu-miR-124-3p
- mmu-miR-126a-3p
- mmu-miR-133a-3p
- mmu-miR-136-5p
- mmu-mir-137
- mmu-miR-149-5p
- mmu-miR-15a-5p
- mmu-miR-16-5p
- mmu-miR-17-5p
- mmu-miR-181a-5p
- mmu-miR-195a-5p
- mmu-miR-19b-3p
- mmu-miR-223-3p
- mmu-miR-24-3p
- mmu-miR-26a-5p
- mmu-miR-297a-5p
- mmu-mir-29a
- mmu-miR-301b-3p
- mmu-miR-30a-5p
- mmu-miR-30e-5p
- mmu-miR-31-5p
- mmu-miR-324-3p
- mmu-miR-335-5p
- mmu-miR-340-5p
- mmu-miR-34b-5p
- mmu-miR-362-5p
- mmu-miR-425-5p
- mmu-miR-449a-5p
- mmu-miR-451a
- mmu-miR-709
- mmu-miR-758-3p
- mmu-miR-7b-5p
- mmu-miR-9-5p
